# intellectual disability and myopathy syndrome

Organism: Drosophila melanogaster
Source: Alliance of Genome Resources disease annotations
Evidence codes: IEA electronic annotation

A syndrome characterized by global developmental delay with mildly impaired intellectual development, hypotonia, muscle weakness and fatigue, and abnormalities in brain white matter that has material basis in homozygous or compound heterozygous mutation in the ABCC9 gene on chromosome 12p12.

Associated genes (1):
- Sur (Sulfonylurea receptor): implicated via orthology, IEA based on ABCC9 (Hsa)

Identifier: DOID:0070600
Synonyms: ABCC9-related intellectual disability and myopathy; AIMS; IDMYS
Parent terms: is a intellectual disability; is a syndrome; is a Leukoencephalopathies; is a Muscle Hypotonia
